# CTCF_cardiac muscle cell_hg19_2

Organism: Homo sapiens
Source: Harmonizome dataset ENCODE Transcription Factor Binding Site Profiles
Set type: transcription factor binding site profile
Association: gene-transcription factor binding site profile associations by binding of transcription factor near transcription start site of gene in cell line
Measurement: transcription factor DNA-binding by ChIP-seq

Genes (2164):
DCAF13, ACAP3, AGRN, ANKRD11, RTL10, DOCK6, DCTPP1, COL13A1, BICDL2, C3orf80, CC2D1B, BMP2K, YJU2, ACTR8, CCNO, ANKRD13B, CLN5, CHKA, CCNK, ACBD3, CXCR4, ANKIB1, PCOTH, DDX55, CXorf58,
CCDC73, CCBE1, ARID4A, DAPK2, CEBPB, ATXN7L3B, CSAD, DAG1, DDX23, ADA, COQ10B, CEP44, CSDE1, CCDC149, COMMD8, CYP26C1, BNIP2, APOC1, BANK1, DIO3, B3GLCT, CXCL12, ADCYAP1, DOCK5, CDH11,
CDH13, DIRAS3, ADIPOR2, BTBD18, CTCF, ADISSP, ADSS2, TMEM267, AXIN2, C11orf16, CCDC28B, ASB6, C20orf203, CNOT4, CSF1R, ALDH6A1, BRAT1, DPH2, CHN2, BTN2A3P, CDC42BPG, DUSP13B, COLCA1, DTWD1, ANO3,
TEX56P, ALKBH8, DKK1, CLTB, ACOT12, AK4, CHCT1, FIMP1, BAG3, C5orf15, BORCS6, ATP11A, CXCL6, COX8A, ATP5PD, CD300LB, AMN1, AKAP1, CLCN2, ARHGEF2, ASB9P1, DYM, CMPK1, CRIM1, ALS2,
CYP1B1, CDC42EP4, RAB5IF, DENR, COPS4, CCZ1, ARMH4, CERK, CD58, ATP5MJ, ABCA3, CELF3, ADAMTS5, CIB2, CDRT15P3, ALDH9A1, GOLM2, CEP70, COX11, ASAH1, CAD, CFDP1, CCDC66, CHRAC1, CALB2,
ALG10, DHRS4-AS1, ATP6V0CP3, ANKRD18DP, PRXL2C, CDK18, BDP1, C15orf61, ALDH1L2, BSCL2, CHKB, ANKRD17, BRI3BP, ATP6V0E2, DPY19L1, ANTXR2, DLK2, ACBD4, CSNK2A2, ACVR1C, C1GALT1, CIMIP6, CNNM4, CT62, CAMK1D,
ASAP2, DENND4B, CRABP2, ATP6V1D, CALCB, C14orf119, VSIR, CFD, ANKRD13D, CHCHD10, DSC2, APOE, CEP85, ADSL, DAGLB, CYSTM1, DNAAF3, BCAM, ABHD14A-ACY1, DTD1, DSTYK, ARL2BP, CDC123, CMAHP, CILP,
ARL4C, CCDC9B, AGPS, DEXI, CEBPA, C19orf25, CANX, DGAT1, CTNS, RRM2, CWF19L2, AVPI1, C17orf100, CARD9, ADCK2, CLCF1, DIAPH2, CCR1, CASP8, ABTB2, ACTL9, BICDL1, CFL1, AHDC1, CALCRL,
DACT3, AMER1, NOCT, BHLHE40, ACVR1, CAPN7, CTBP1, C12orf56, CENPA, ABCB8, LINC02872, DIDO1, DGCR6, ALKBH2, COPS5, CCDC178, BLVRB, BHLHE41, BCAT2, BBS2, BLOC1S2, C5orf22, ACP3, DUSP10, DUSP28,
C9orf163, CXCL2, BTF3, CSMD3, ANKRD50, BTBD17, ACTR3C, DEFB135, CFAP52, DDX27, ALS2CL, BMP2, CDKN1C, CRTC1, ADRA1B, AAMP, CHKB-CPT1B, DECR1, CD300LG, CDC26, ARF5, CNPY4, C3orf18, ANO8, AVPR1A,
AMACR, BOD1L1, CPLX1, CCDC175, CYP20A1, AKR7A2P1, CCDC87, IL40, CPSF3, COQ8B, DES, CDK6, DNAJC22, DHRS13, ALDH1B1, CDHR2, CLMP, APOC1P1, BAZ1A, AADAT, DEPDC1, CHMP5, ARHGAP42, CTDNEP1, FAM241B,
ASAH2B, CAPN15, DCP1B, CLNS1A, CTDSPL2, INAVA, ANKRD31, CNOT10, DNAJC25, CCNG2, DNAH3, POLR1G, AXIN1, CLOCK, HDHD5, NICOL1, ARL6, DAZAP1, SPACDR, CHD4, AK5, DHTKD1, ANAPC11, COX14, CCN1,
ARFGAP2, DOK5, CEP120, CACNA1C, API5, CFP, CFAP73, CFL1P1, CRYBG1, ACTR6, ARHGEF17, ANO5, CCDC159, ADGRG2, ADAMTS19, DSN1, CEP135, ATN1, BCL2L11, CADM1, DCTN1, CORO7-PAM16, ANKMY1, ANKRD53, DOCK9,
DESI1, CAMK4, CAAP1, ANO9, GSDME, DNAJC11, DPYSL5, CXCL3, PJVK, DDX47, CUTC, DMC1, DYNC2H1, CCNL2, ATP5F1E, CLDND2, CALR, DAZAP2, CREB1, CASP2, CAMKK2, AFAP1L2, CBLN1, CDK2AP1, ABHD18,
CFAP410, DOC2B, AFG3L2, ANKRD18B, UQCC4, ARG2, CHRNA5, CCDC42, CGB1, CCDC92, ARID1B, CHEK2, ABCD4, C1orf50, DNAAF1, CDC42EP1, ARHGEF16, ANKRD52, CHST2, CCDC50, AP2M1, ACOT7, CCDC150, ADAMTS9-AS2, COL8A2,
APPL2, ADCY5, SAXO5, CHN1, AACS, ARFIP1, CCDC144NL, DGAT2, CCDC144CP, DALRD3, DLEU2L, ZFTA, BEX1, DUSP5, AKAP8L, ACSM1, MIR1915HG, ATP1A1-AS1, ASXL2, CASP3, ADRA2C, ALYREF, COL20A1, DRG2, ACSS2,
AGPAT2, ARL8B, CCNP, CREB3L2, CNTNAP1, ACBD7, DBF4, COPE, DEF6, ATP5MG, CENPB, ARL6IP6, YWHAH-AS1, PGCKA1, CCR10, ARRB1, PKD1L1-AS1, BAMBI, AHCY, ADORA1, ABHD1, APBB2, C21orf58, ADAM17, CPED1,
DDX31, CFAP97D1, ARHGAP5, CC2D1A, DNAJC21, CEACAM5, APOO, ATP2A3, HOATZ, CMTM8, POPDC1, CNNM3, BKGD, CFAP90, DDX6, COLEC11, C9orf50, DIAPH1, BDNF-AS, ARID1A, AK9, CDC20, BAZ1B, ARL15, C2orf42,
BANF1, DERA, ATRNL1, CCDC117, CYFIP1, CIRBP-AS1, DTX4, CPEB2, CDC42SE1, DLX2, CHMP2A, CD160, CSHL1, ABI1, AQP11, ABHD12, ACACA, DTX2, BRSK2, DHFR, ACOT13, BRWD1-AS1, DHRS12, CDC42SE2, ANGEL1,
C16orf95, CYP3A7, COQ10A, ACTC1, ADORA2B, ADAMTSL5, CD46, BIRC2, ATP5MC2, DLL1, BAK1, CTNNB1, ARMH1, ACOX1, DIS3, ATP6V1F, ATG2A, DMXL2, HPF1, ANGPT1, B3GNT5, CFLAR, COG2, DNAJB8-AS1, ANAPC5,
ANKS6, CWC27, COL1A1, ATG101, CENPF, COX7B, ARHGAP19-SLIT1, CXorf66, CPS1-IT1, BCS1L, COX6C, CEP76, AMIGO3, APAF1, COG6, ZFTRAF1, CERS1, NCBP3, DONSON, ABCB6, CDC42EP2, ANXA6, ATP8B3, SLIRP-OT1, ACRV1,
CIROZ, DAB1, AGFG1, AAAS, DACT1, ALLC, DENND5B, BCAP29, DOCK8, ALDH7A1, ANKRD20A2P, ARMC1, BIRC7, GRK2, CROCC, MYG1, CORO7, CDK14, CCDC90B, C9orf40, ARPC5, ACLY, B3GALT6, ARIH2, SNHG28,
DDAH2, CEBPE, AMDHD1, CDKN1A, ADGRD2, DNAH14, CMPK2, ODR4, TEDC1, CFAP276, DUSP9, ASS1, BICD2, BLM, CCSAP, DDX3X, ARMC10, ACSF2, CENPM, CHST11, AARD, COL24A1, ALDH4A1, ATF4, MACIR,
DPF2, CTTNBP2, DHRS7, CPPED1, CHAF1A, DDX5, DCAF5, ABHD5, AKAP7, CATIP, ACAP2, AJUBA, ASB8, CNR1, CREBRF, DNAH10, ADM, COL6A4P1, DPF1, CUL7, CEP78, CLGN, CPOX, AMOTL2, DNAJC7,
BICDL3P, CCNDBP1, CDK5RAP1, ARID2, ARL2, CD276, B3GNT9, DNTTIP1, ABCC5, ARAF, DLEC1, DGKD, ANXA5, CCT4, DNAJB14, ARHGEF40, APOLD1, BEND6, CLU, CFAP210, B4GALT6, CD80, CTDP1, CPE, AP3M1,
CDH2, DPH7, CCDC112, CEBPD, AIP, CLDN5, ARL2-SNX15, C7orf57, ATXN1, C20orf96, C5orf34, MTRFR, DIRAS2, C1orf210, CCT3, CSNK1A1, COL12A1, COL4A2, DNPEP, DDX19B, COMMD7, BECN1, ATG7, MTNAP1, CNRIP1,
CACNA2D3, ANKRD13C, C11orf24, DNAI7, BATF3, AMFR, DCDC1, CTU1, DCTN6, BMP6, BTD, DMAC2, LINC02716, ACSL3, DLX3, ABCA8, C19orf73, MRNIP, CREBZF, CPAP, CD24, CECR3, ABTB3, CTHRC1, DDX18,
BTG4, TRMO, ABT1, AP1B1, CYB5R4, CRCP, DNAJA2, ACTR1B, CTNND1, COL6A2, CDC14A, BMPER, ACTL8, CLCNKB, CETN4P, CFAP95, CD200, DCLRE1C, CAPRIN2, BCLAF1, ANKRD36B, CFAP184, CCDC83, BCL6B, ABCA15P,
ALDH1A2, CNEP1R1, DNLZ, CCL16, CDKN2AIP, POPDC1-AS1, S1PR3, CREG2, CPN2, ATAD1, CCDC171, COBL, PIERCE1, DOCK4, CDKN2A-AS1, CDK11A, ADAM32, CNPY1, BBS4, CPT1C, CHST12, ANGPTL2, CSTF3, ARHGAP40, DYNC1I1,
CYB561D1, APCDD1, EPCIP-AS1, AARS2, DAPK3, CARM1, DCUN1D4, CIART, CCNT1, COQ5, DDAH1, CHPF, SMIM29, CAST, APOC3, CD22, ANKRD10, CXXC5, CFAP300, CCDC148, CNOT8, BCL2L12, DDOST, CRISPLD1, ATP2B4,
C1orf174, ANTXR1, AFTPH, ABCA2, ACADVL, CNTN5, BCL11B, CACNG7, DDX41, CELSR3, CCDC127, RIGI, CA2, CRB2, CIC, DCAF12, AR, COPZ2, BAIAP2L1, C1S, MOSMO, ARMCX5-GPRASP2, ANKRD20A3P, ADAMTS8, ACAT1,
CPNE8, C6orf89, CRIPT, C2CD4B, ADGRL4, EOLA2, CENPS, ANKRD46, AQP6, VPS35L, ADCK5, COL16A1, AP5M1, CLDN23, C10orf88, BATF2, ARRDC1-AS1, ARHGAP20, ARHGEF26-AS1, ARHGDIA, ACER3, APOA1, ALG10B, CTRL, DDX60L,
ARSK, CCDC15, CDKN2C, BAP1, BRWD1, CTR9, ADAM22, ARV1, CTSO, ATOX1, COPS7B, APOBEC3B, ATOH7, CCDC38, BIVM, ARHGAP29, ARPC3, ADIRF, CNOT7, CLPB, BACC1, APP, CARS1, CLIP3, DTL,
BEND3, ATP11C, ARPC1A, CCDC63, ARSB, CCNYL1, CAB39, ADAM28, CCDC85A, CRNDE, CRKL, BRD7, COL4A1, AUH, ASNSD1, CFAP77, DPF3, AQP7, CAND2, ADCY4, DUSP16, CHP1, CFAP58, DRC2, CHMP6,
CIMIP2C, AAGAB, CRACR2A, AHCYL1, ARHGEF25, ARFRP1, CNN3, ARRDC3, CADM2, BICD1, CEP192, DENND3, CA14, ARL3, ARL14EP, APOL5, CD82, CTCFL, C1QL4, CACTIN, BAD, CIMIP5, ACIN1, CDKL4, CHAC1,
CRIP1, AASS, BLOC1S4, ARL6IP1, CKAP5, ABCE1, COX4I1, APOBEC1, CUL4A, BBIP1, CUL5, COX7A2L, ACTN1, ARHGAP26, ALOX12P2, ACOT4, DOCK3, DNAJC9-AS1, CHST10, CDK8, CYTL1, CD2BP2, CMTM7, CCDC184, ASRGL1,
CLASRP, BEST4, ATXN7L1, INTS6L, COL27A1, CRLS1, COG8, CGRRF1, C6orf141, AASDHPPT, COQ6, CITED4, DCTN4, VMA22, DDX49, CORIN, CCNF, CELF1, ATIC, BOLA3-DT, AP3S1, AP5S1, TMEM132E-DT, DNAJB2, DMPK,
DPH6, ALMS1, CRELD1, ARID3A, CHUK, CERS5, CATSPERT, BLOC1S5, C8orf82, ARF6, APOBEC3F, BNIP3L, ABCB10, APEH, COL26A1, CTSD, ATL1, ATP6V1A, GON7, DOP1A, ANGPTL5, CNIH1, DUT, DDX52, CTNNA1,
DMRT1, CHRDL2, ABCD1, C9orf43, CMC2, COL6A1, ATG13, CEP57L1, CNKSR3, ATP1B1, ART4, AANAT, ATAD2, DVL1, B3GNT8, DEAF1, ALOXE3, ADRA1A, BLOC1S3, DNM1L, DNAJA4, CBL, AGAP3, CSRP2, AQR,
BMPR2, DUSP1, CCDC43, ANKRD9, CNTNAP2, BZW1, BIRC3, DNAJC17, CAGE1, BOC, BACH2, CD6, EMSY, CD2AP, CDC14B, ASF1B, COCH, CABP1, CNOT3, COL21A1, CPZ, DUSP7, LINC02875, ADAMTS15, ANKRD20A4P,
CALR3, COX20, ATG3, CASP7, AGTPBP1, ARHGAP6, ARHGEF26, CDH22, DEF8, CCDC85C, CHRNA1, CACHD1, ANP32E, ALAD, C1RL, CLN3, C1orf216, DKC1, ABHD14A, COMTD1, BCL2L1, COL14A1, ADIPOR1, CD209, DSTN,
BCAS4, QNG1, DCAF15, ADPGK, CHRNA7, ALG9, DPH1, ADRA2A, CREB3L1, ACADS, CCDC102A, CLEC12B, ABCF2, BCAR3, ANOS1, ADCY1, EPOP, CC2D2B, DEDD2, DAAM2, CCNA2, CBY3, CCT6B, COA5, C3orf36,
LINC01621, B4GALT7, CERKL, LINC02870, ATP7A, ZNF22-AS1, CYP26B1, C1orf122, ARFGEF2, C11orf71, CHCHD6, BBS12, DAB2, BRPF1, CASP6, C12orf71, ALPK3, AKAP5, CCDC124, SPINDOC, DDIT4, APC, C1R, CPA1, DMKN,
ANKRD34A, ATG16L2, CCNE2, ACOT2, ASF1A, DNMBP, CTSA, CCL8, ANXA2, CCDC93, CMKLR1, ADAMTSL4, CPT2, CHCHD4, ACYP2, ACKR3, CEP57, CPSF2, CCPG1, ACOT11, CHD7, CHST3, CD164, CYBRD1, CCDC24,
COL5A1, DCXR, CKS1B, ATG12, BIN1, ATL3, DPAGT1, DEFB121, CD40, ABHD14B, DHX34, ATMIN, AGA, WHRN, C3orf52, CRYBB2P1, NKAPD1, DUS4L, ATM, COL1A2, AP1G2, CACNA1A, CFAP119, DENND1C, CCP110,
CBLN3, MAIP1, AAK1, APPL1, DIPK2A, CREB3L4, DMAC2L, CD55, CLIC4, COL11A1, APOM, B3GAT2, ANKH, DTWD2, CCND1, CPNE3, DDX10, ATP1B3, CCDC180, ATP5F1B, ATP5F1D, COL2A1, CTPS2, CARD6, CH25H,
FAAP100, DOK2, CST9, ACBD5, ANP32B, C12orf42, CSNK1G1, CITED2, SGF29, CEP152, C1RL-AS1, ADGRA3, REX1BD, UQCC6, C1QBP, ALDH5A1, B4GALT1, C8orf76, BMP4, DUSP14, CATSPERD, CR2, DDX51, COPZ1, CCDC18,
DFFB, ACTR1A, CHPT1, CDIN1, APOBEC3C, ABHD15, ACTB, CHRNB4, ACTL10, C1orf54, ALG11, ATF6, ABHD8, ADAMTS1, CDC37L1, BLID, DCTD, DDX46, DNMT3A, C17orf58, CYP2A6, ALG13, AHSA2P, CHRM1, POU2AF3,
TMEM266, DMTN, ADAM19, ABR, CCDC8, DNAJC24, CCDC57, ADAMTS2, BCL2, ANKRD39, AHNAK, ADAP1, CENPV, ATP5PB, DDHD1, ACTA2, CPT1B, MIX23, CENPL, AIF1L, CYP51A1, CSTF2, DNAJC25-GNG10, BTBD8, CTSL,
DUSP22, C1QB, DNASE1, DNPH1, DUSP18, DNER, CORO2B, CBLC, BLOC1S5-TXNDC5, ATE1, CTPS1, ADGRL2, DHRS4, CCNT2, UTP25, CYP7B1, CARINH, APMAP, BCO2, ATP6V0B, ARL5C, CCDC71L, CASP10, ANAPC2, CRLF3,
B3GNT7, ARMC5, ASAP1, CEP19, APOL2, DENND1B, DPY30, COX6A1, CARNMT1, ABCA1, CDK11B, CRTC3, BAG2, BRAP, DDX11, ADAM30, COA6, ABCD2, AFP, ABCC4, TRIR, C1QL2, ALDH3B1, DBNDD1, ANKRD20A1,
CACNA1H, FAM120A2P, CEACAM8, COPS3, ADCK1, CAPZA2, BUB1, DHX29, CBLN2, ARL4A, CDC42BPA, BRF2, C17orf107, AMIGO2, ACSS1, CABLES2, COQ2, BCR, ARL10, ACTRT3, ADAMTS3, C1orf56, MISO1, AHSA1, CKAP4,
CASKIN2, CA9, C1orf35, CD302, CD38, CDIPT, ADK, CASP9, ATP5MC3, DPP9, ACKR1, CLDN2, ADAMTS10, DMRTA1, CHD9, DDIT3, CCDC7, COXFA4L3, CTDSP1, DIP2A, CSRP1, CES4A, DPYS, ACAD8, ACTL6A,
DUSP11, CD72, CKB, CCKBR, DNAJC6, AIFM2, CDH3, ADGRG6, METTL26, DSE, DAPK1, CYLD, CABCOCO1, AKR1C2, DCLK3, CDYL2, CRYBA2, CRHBP, CALB1, ANKLE1, CCDC85B, CDADC1, AURKAIP1, CDCA4, AVIL,
CSPP1, CUX2, ARSI, CYP2U1, ARF3, CNPY2, C22orf23, CFAP126, CDK20, DPEP3, CPXM1, CYB561D2, AP1S2, BRMS1L, DMAP1, DKKL1, ANKRD36, ALG3, CRYGN, ACER2, CREM, ABCA17P, ATOH8, DNM2, CFAP299,
FYB2, ATP7B, CCSER2, CDKN2B, CEACAM1, COQ8A, ANXA2P2, ATP5ME, CISD3, BYSL, AAA1, DRAM1, BDH2, BAZ2A, STUM, CDC34, ARPC5L, ARIH1, BOLL, ASXL1, DDR2, DBP, CXXC1, CYTH3, CD63,
CD274, ESS2, CREB5, ACTR3, DRD1, ADAMTS6, CACNA2D1, CPLANE1, INTS15, DNAAF2, CENPN, BMPR1A, ADGRE2, ALG2, BRCA1, AATF, CATSPERE, BMP1, COL23A1, ADAM11, CSRNP2, CPNE7, ALOX15, CCNL1, BTRC,
CCZ1B, AQP10, CGB2, CNPY3, ADPRM, COX15, CSF3, CERCAM, AOC2, AKIP1, CAB39L, DLC1, CASK, CLEC11A, DDN, STMP1, APBA3, BRME1, CHD1L, DEPP1, ARMCX5, C15orf40, C1orf52, CDAN1, CBFB,
ALDH2, DPP3, MEIOC, CDC73, CBX6, CLIC6, CLASP2, DLEU1, CRBN, COL5A2, ADAMTSL2, ATP12A, GPAT4, AKR7A2, ACAA1, B3GALT4, DSEL, ATP8B5P, DESI2, CHGB, AIRIM, ADAMTS17, ARHGAP12, BACE1, CDON,
CNPPD1, ARID5A, CBX3, BIK, CHRM5, CDC16, CDH24, CHRNA3, TLE5, CXCR2, DRC1, ASB1, CCDC40, COG3, ASPHD1, CAMK2D, C1orf220, CXADR, ASL, CDC25B, ARHGAP27, CEP126, CHST7, CNNM2, DOT1L,
CSRNP1, CCNJ, BTBD1, ANKRD30BL, CCDC47, BRD4, CEACAM6, B2M, BPGM, DPYSL3, CYC1, ANKRD42, AK3, ARHGAP10, CACNA1S, ODAD1, ADSS1, ADGRB2, CX3CL1, CASKIN1, COX18, C14orf132, DNAJC1, ANG, BTG1,
ARK2N, CACNB3, CASD1, DOCK8-AS1, DNAH7, AP4E1, CYREN, DRD3, CDK9, CDR2L, COL8A1, CTIF, DAD1, ATXN2L, ADNP, CDPF1, BTG2, CFAP61, ATP1A1, FMC1, DDX21, ANXA11, CKLF-CMTM1, TMEM268, CATSPERG,
ANKHD1, CAPG, CCDC110, DENND2C, ODAD3, ABCA4, ARRB2, C19orf44, ADM5, DLL3, B4GALT4, CYP2R1, BCL2L13, CYB5A, BBS5, AKAP12, ATL2, AFF1, ADRA2B, COLGALT1, CLSTN3, ABCC3, CPEB3, ATXN7L3, CIAO1,
D2HGDH, ALG5, CGN, CEP162, DLG5, AP1AR, ALK, CRYM, DDX20, CAPSL, CMTM4, ADAMTS16, COL22A1, CDC27, COQ4, ANKLE2, AOX1, CATSPER2P1, ADAR, CMTR2, ASNS, AKR1B15, BNIP1, ANKRD18A, DMWD,
CIRBP, CEACAM3, ACAD10, CHCHD5, CEMP1, DCC, AFAP1, CCL17, CRYZ, DDB2, ADD2, DLG4, ADRB3, APLP2, DCLRE1B, BUB3, ARIH2OS, DDHD2, CAMLG, DYNC1LI2, PAK6-AS1, CYB561, BLOC1S1, ACAD11, ANKRD19P,
CRH, DNAJC9, ASIC1, CHRND, CCR5, ARMCX6, DCBLD1, ARF4, DENND6B, ANKAR, ADPRS, ALKBH5, CHD5, ASTL, DKK2, ARHGEF1, HROB, ADRM1, DPP4, TMEM121B, BRD8, A1BG-AS1, CENPO, CCL27, CPEB1,
ABHD3, CBX3P2, DEFB132, ARSA, DNAAF9, ARHGAP24, ARMC6, CXCL1, AGMAT, DEPTOR, CAMTA2, ATP10D, CTBP2, CYP26A1, CAPNS1, ACVR2A, ARHGAP5-AS1, AHSG, DEK, ANAPC1, CALD1, DMRT2, ARL6IP4, CYB5D1, ATP6V0D1,
C8orf34, ASAP3, DLL4, ANKRD44, CLUHP3, C2orf81, CNTROB, ATP6V0A1, ACE, BOLA3, CTNNA3, ATP9B, BAIAP2, CTXN1, CCNH, ARHGEF12, LINC02210, CAMK2B, CCDC6, IFT38, CNST, HAPSTR1, COG5, CLCN3, ATP8B2,
BCAP31, APOB, DNM1, BASP1, DOC2GP, ACY1, CBR4, APOA5, CFAP69, CCDC97, B3GALNT1, MIR646HG, CDK3, COLEC12, DIRAS1, MTRES1, ABHD17B, C6orf132, ALCAM, AIMP2, DDB1, ARF1, CUTA, CCER1, AZI2,
C8orf58, CD14, ARHGAP19, DNMT3B, CYB5R1, CUX1, BTBD19, DDX60, CIB1, CHSY3, TSPOAP1, C16orf86, ANKRD36BP2, BAHD1, CHAMP1, ARAP1, ADAM12, DIRC3, CIDEB, BMF, DUSP12, DCAF17, ANXA7, BDKRB1, CHSY1,
PRMT2IP, ANKRD2, CLDN11, CAMTA1, CTSC, ARMC12, ALG1L1P, CCDC163, CDC7, C1QL1, DNASE2, DDX42, ANO6, CCNB2, CHST13, ARSJ, BCAT1, CCDC144BP, CRIP3, BDNF, AKR1B1, CDV3, ATP2A2, ATP9A, DYNLL2,
ADAMTS12, DCAF6, MUCL3, AP1S3, CHST15, CREB3, ACVRL1, CCDC88A, CHEK1, AMPD3, ADAM23, CD44, C2orf66, ATCAY, CAPN1, CELF5, ADGRG3, CBS, BCRP2, CTBP1-DT, BNC2, DUSP4, CCDC88C, BNIP3, CMTM2,
ACCS, COMT, BRIX1, KNL1, CNTFR, CXCL5, KYAT1, CORO2A, ACBD6, AARSD1, LINC03040, ALDH3A2, CDC37, CCN2, CDK17, CBLL1, ABHD4, CDCA8, ABHD6, C1QL3, AGAP11, CISH, CFAP418, ALKBH4, ACTG1,
ATP6V0E1, ARHGAP21, DROSHA, CNKSR1, CKLF, CHD2, CRY1, CYP2D6, CCS, ATPAF2, ATP5PF, DISP2, APLF, ADAM15, CLDN1, CHMP4A, CLSPN, CGB7, AFMID, DGKA, C19orf12, ARHGEF18, CASC2, DUSP23, DIP2B,
CCDC142, BCL7C, AGO1, CLEC14A, DECR2, CYP4V2, CYP27B1, A2ML1, DEDD, C9orf85, ADGRB3, KCNJ5-AS1, ASCL2, ARTN, CLYBL, CBX2, CPNE5, AQP3, BTC, BARX2, ALDH1L1, XTBD1, CHD3, CPNE4, ARHGAP22,
BACE2, C9orf72, COG1, ANKHD1-EIF4EBP3, ABLIM3, CDH4, ADRA1D, MAPDA, ARHGEF3, AGO2, AP4B1, ADAMTS9, C1orf115, CYP1A1, CPSF7, APBB1, CSK, AKR1A1, CLIP1, SLC49A4, AP3M2, CMTM3, CEP95, CPSF1, CPLX2,
CPNE2, APBA1, CYP46A1, CEBPG, ADAMTS14, CFAP68, BRWD3, COLGALT2, COPA, DIAPH3, CDK13, BAG1, C11orf86, BPI, CCL1, CD8A, CIZ1, BCL11A, CXCL17, DCLRE1A, CENPH, LIAT1, CCDC80, ATF1, C2CD2,
DPP8, CA13, CFLAR-AS1, ANLN, COBLL1, FAAP20, B4GALNT1, CAP1, ACP2, BHMT, RBIS, CHRNB1, ATP6V1G1, ANKRD20A5P, CD83, BTBD7, ABCB7, DET1, ANKRD26, CNOT6L, CALM2, DSCC1, CR1, CRY2, ALDH16A1,
LINC02913, CCDC144A, COMMD2, C3orf49, CDH23, LINC02908, ATP13A2, BPIFA2, CLMB, ARHGAP4, CDIP1, ALPL, APH1B, C1QC, CEP104, AHI1, CELSR1, BOD1, BTBD6, BCL2L10, ANKRD45, ASTN2, DHX35, CLDN6, DCUN1D2,
CCNI2, ADAP2, ANGPT2, COIL, DHX8, TEX55, CAV2, CYP11A1, BMPR1B, ASCL4, CCDC86, BPTF, CAV1, ADAMTS7, AADACL4, B3GALNT2, CEL, ANAPC7, ANGPTL4, AKTIP, B3GNT3, CEP350, ARHGEF10L, C2CD5, C12orf75,
ALG6, CBX4, CTNNA2, DPP7, CTTNBP2NL, CDC20B, B9D1, ALX4, BRPF3, CEMIP, C1QTNF1, DCAF11, CNOT11, DNAJC16, CA11, ABCA7, C18orf54, AKT1, ANAPC10, CLUL1, ARVCF, ARPP19, ATXN3, DUSP3, CRK,
CMSS1, DDIAS, ACO1, CLTA, ATP6V1G2, ARID5B, AP2A2, CACYBP, AUP1, ANXA2R, CCDC69, COPS8, AZGP1P1, ADAM9, CCDC107, TRAPPC14, C8G, COL19A1, DHDH, CHDH, ARID4B, CCDC59, CT45A6, CCT2, ATP8A1,
AIPL1, SPMIP4, ALKBH1, ASB3, ANKRD63, ALG8, C6orf120, CSH2, DBIL5P, ATAD2B, DHRS4L1, AIG1, AMOTL1, ANAPC4, CFAP20, CDS2, CDKN2A, COMMD6, NAXD, CORO1C, CARS2, APRT, DGKE, C2orf69, CTNNBL1,
DRC12, DAAM1, ATG16L1, CHRNE, ATP6V0C, CDC40, C2CD3, CNDP2, DEFB123, AQP1, DEPDC1B, APBA2, ANKK1, ANKRD6, CDKN2B-AS1, ACP1, AGAP1, C2CD4A, C17orf75, AJM1, AZIN1, BLOC1S1-RDH5, ACHE, CPNE1, CCDC88B,
DGCR5, B3GNT2, DCTN2, CNTNAP4, COPRS, ARHGEF39, AGBL3, CDKN2D, CCDC39, CLSTN2, CCDC122, DYNLL1, ADAMTS4, CES3, DHX33, ASGR1, CAND1, AGBL5, CENPS-CORT, CENATAC, AAMDC, CDK5RAP3, ANXA4, ABCC10, BBS10,
CMIP, CATSPER4, CRTC2, AMZ1, C1orf21, COL9A2, ABHD17C, BRAF, CADPS2, TMEM250, CHAC2, ATP13A1, COA1, DLX1, BTG3, BGN, FAM194C, C12orf57, DTD2, ARC, DGKH, FAM241A, ANKFY1, AP3B1, DAGLA,
BANP, CDKN3, DHX9, DUSP2, CFAP206, AJAP1, CHLSN, ATF7IP, CAPN5, APLN, DHODH, DUSP6, DARS2, C4orf46
